Gene list: presynaptic active zone organization (GO:1990709)
Species: Drosophila melanogaster
Database: FlyEnrichr library GO Biological Process GeneRIF
Set type: genes linked to the term through PubMed papers that mention both

Genes (9):
- Ten-m (Tenascin major)
- Fife (fife)
- alphaSnap (alpha Soluble NSF attachment protein)
- Rab3 (Rab3)
- Rab2 (Rab2)
- comt (comatose)
- Srpk79D (Serine-arginine protein kinase at 79D)
- Ten-a (Tenascin accessory)
- Lrp4 (LDL receptor related protein 4)
